Organism: Caenorhabditis elegans
Source: Gene Ontology annotations
Aspect: molecular function
Evidence codes: IEA electronic annotation

Genes annotated directly: enables, IEA (17):
- dgk-4
- tmem-24 (C2 domain-containing protein)
- dgk-1
- R12G8.1 (Phorbol-ester/DAG-type domain-containing protein)
- F48G7.9 (Phorbol-ester/DAG-type domain-containing protein)
- rgef-1 (Ras guanyl-releasing protein 3)
- dgk-2
- citk-1 (Phorbol-ester/DAG-type domain-containing protein)
- F48G7.10 (Phorbol-ester/DAG-type domain-containing protein)
- rhgf-1 (Guanine nucleotide exchange factor)
- unc-13 (Phorbol ester/diacylglycerol-binding protein unc-13;Protein kinase C)
- cyk-4 (Rac GTPase-activating protein 1)
- spv-1 (F-BAR domain-containing protein;Spermathecal Physiology Variant)
- pdzd-8 (PDZ Domain containing)
- chin-1 (Chimerin 2)
- citk-2 (Phorbol-ester/DAG-type domain-containing protein)
- hum-7 (Unconventional myosin-IXa-like)

GO term: diacylglycerol binding
Binding to a diacylglycerol, a diester of glycerol and two fatty acids.
Identifier: GO:0019992
Parent terms: is a lipid binding
